Side-population cell, Muscle
Mus musculus, CellMarker 2.0

Papers: Myogenic specification of side population cells in skeletal muscle. The Journal of cell biology 2002 (PMID 12379804)
Tissue: Muscle
Condition: normal

Marker genes (1):
- Ptprc (protein tyrosine phosphatase receptor type C): experiment (PMID 12379804)
